Curated Gene Ontology annotations of one organism
Evidence codes: IMP mutant phenotype; ISS sequence or structural similarity

host cell cytoplasm (cellular component, GO:0030430)
- VP1 (Minor capsid protein VP1): located in, ISS

host cell nucleus (cellular component, GO:0042025)
- NP1 (Non-structural protein NP-1): located in, ISS
- VP1: located in, ISS
- NS1 (Initiator protein NS1): located in, ISS

positive regulation of RNA splicing (biological process, GO:0033120)
- NP1: involved in, IMP PMID:26912614

transcription antitermination (biological process, GO:0031564)
- NP1: involved in, IMP PMID:26912614

A2-type glycerophospholipase activity (molecular function, GO:0004623)
- VP1: enables, ISS

ATP hydrolysis activity (molecular function, GO:0016887)
- NS1: enables, ISS

Organism: Human bocavirus 2
